Organism: Homo sapiens
Source: miEAA, GO Annotations indirect mature

microRNAs (73):
hsa-let-7b-5p, hsa-let-7e-5p, hsa-miR-1-3p, hsa-miR-122-5p, hsa-miR-1281, hsa-miR-1304-3p, hsa-miR-1307-3p, hsa-miR-143-3p, hsa-miR-143-5p, hsa-miR-147a, hsa-miR-155-5p, hsa-miR-16-5p, hsa-miR-186-3p, hsa-miR-1915-5p, hsa-miR-19a-5p, hsa-miR-19b-1-5p, hsa-miR-19b-2-5p, hsa-miR-203b-5p, hsa-miR-2052, hsa-miR-206, hsa-miR-21-5p, hsa-miR-210-3p, hsa-miR-2113, hsa-miR-223-5p, hsa-miR-26a-1-3p,
hsa-miR-26a-2-3p, hsa-miR-26b-5p, hsa-miR-297, hsa-miR-31-5p, hsa-miR-3135b, hsa-miR-3136-3p, hsa-miR-331-3p, hsa-miR-3691-3p, hsa-miR-3973, hsa-miR-4284, hsa-miR-4313, hsa-miR-4446-3p, hsa-miR-4446-5p, hsa-miR-4455, hsa-miR-4485-5p, hsa-miR-455-3p, hsa-miR-4638-5p, hsa-miR-4656, hsa-miR-4695-3p, hsa-miR-4699-5p, hsa-miR-4714-3p, hsa-miR-4772-3p, hsa-miR-484, hsa-miR-5010-3p, hsa-miR-504-3p,
hsa-miR-505-3p, hsa-miR-511-3p, hsa-miR-520g-3p, hsa-miR-520h, hsa-miR-556-3p, hsa-miR-561-3p, hsa-miR-567, hsa-miR-5693, hsa-miR-5698, hsa-miR-574-5p, hsa-miR-6499-3p, hsa-miR-6718-5p, hsa-miR-6722-5p, hsa-miR-6741-3p, hsa-miR-6778-3p, hsa-miR-6793-3p, hsa-miR-6801-5p, hsa-miR-6818-5p, hsa-miR-6867-5p, hsa-miR-6890-3p, hsa-miR-8068, hsa-miR-8485, hsa-miR-9-3p

microRNA set: synaptic signaling (GO:0099536)
